# PMC6815046-13073 2019 678 MOESM3 ESM.xlsx-TBR1-Unnamed 0 TBR1

Organism: Homo sapiens
Source: Enrichr library Rummagene transcription factors
Set type: gene sets mined from supplementary tables of open-access papers
Resource: https://rummagene.com/

Genes (52):
- PELI2 (pellino E3 ubiquitin protein ligase family member 2)
- NFIB (nuclear factor I B)
- TNIK (TRAF2 and NCK interacting kinase)
- TBR1 (T-box brain transcription factor 1)
- ID2 (inhibitor of DNA binding 2)
- PIAS4 (protein inhibitor of activated STAT 4)
- CRK (CRK proto-oncogene, adaptor protein)
- GNAI1 (G protein subunit alpha i1)
- SRC (SRC proto-oncogene, non-receptor tyrosine kinase)
- WASF1 (WASP family member 1)
- EFNB2 (ephrin B2)
- ZEB2 (zinc finger E-box binding homeobox 2)
- RCAN1 (regulator of calcineurin 1)
- SETDB1 (SET domain bifurcated histone lysine methyltransferase 1)
- BCL11A (BCL11 transcription factor A)
- SIRT1 (sirtuin 1)
- CTBP1 (C-terminal binding protein 1)
- SMAD4 (SMAD family member 4)
- DAB1 (DAB adaptor protein 1)
- EIF4EBP1 (eukaryotic translation initiation factor 4E binding protein 1)
- BCL11B (BCL11 transcription factor B)
- GAREM1 (GRB2 associated regulator of MAPK1 subtype 1)
- PML (PML nuclear body scaffold)
- SATB1 (SATB homeobox 1)
- ABL1 (ABL proto-oncogene 1, non-receptor tyrosine kinase)
- SIAH1 (siah E3 ubiquitin protein ligase 1)
- SMAD2 (SMAD family member 2)
- CDH1 (cadherin 1)
- SHB (SH2 domain containing adaptor protein B)
- ARL4D (ARF like GTPase 4D)
- PIK3R2 (phosphoinositide-3-kinase regulatory subunit 2)
- UBE2I (ubiquitin conjugating enzyme E2 I)
- UBC (ubiquitin C)
- SOX4 (SRY-box transcription factor 4)
- FOXG1 (forkhead box G1)
- NEDD9 (neural precursor cell expressed, developmentally down-regulated 9)
- HDAC2 (histone deacetylase 2)
- CTNND2 (catenin delta 2)
- KIF26A (kinesin family member 26A)
- AKT1 (AKT serine/threonine kinase 1)
- NR4A2 (nuclear receptor subfamily 4 group A member 2)
- EPHB1 (EPH receptor B1)
- DAP (death associated protein)
- EP300 (EP300 lysine acetyltransferase)
- UBQLN4 (ubiquilin 4)
- EFNA5 (ephrin A5)
- ZFPM2 (zinc finger protein, FOG family member 2)
- SOCS6 (suppressor of cytokine signaling 6)
- RAP2A (RAP2A, member of RAS oncogene family)
- RFX1 (regulatory factor X1)
- GRB2 (growth factor receptor bound protein 2)
- AFDN (afadin, adherens junction formation factor)

Study: PMC6815046
